GO term: IRE1-mediated unfolded protein response
Species: Rattus norvegicus
Database: Gene Ontology annotations
Description: The series of molecular signals mediated by the endoplasmic reticulum stress sensor IRE1 (Inositol-requiring transmembrane kinase/endonuclease). Begins with activation of IRE1 in response to endoplasmic reticulum (ER) stress, and ends with regulation of a downstream cellular process, e.g. transcription. One target of activated IRE1 is the transcription factor HAC1 in yeast, or XBP1 in mammals; IRE1 cleaves an intron of a mRNA coding for HAC1/XBP1 to generate an activated HAC1/XBP1 transcription factor, which controls the up regulation of UPR-related genes. At least in mammals, IRE1 can also signal through additional intracellular pathways including JNK and NF-kappaB.
Identifier: GO:0036498
Synonyms: endoplasmic reticulum unfolded protein response; IRE1 signaling; IRE1 branch of UPR; UPR signaling by IRE1 stress sensor
Parent terms: is a endoplasmic reticulum unfolded protein response
Aspect: biological process
Evidence codes: IBA biological aspect of ancestor; IEA electronic annotation; IMP mutant phenotype; ISO sequence orthology; ISS sequence or structural similarity

Genes annotated directly (7):
- Dnajc10 (DnaJ heat shock protein family (Hsp40) member C10): involved in, IBA
- Ern1 (endoplasmic reticulum to nucleus signaling 1): involved in, IBA; IEA; ISO
- Ern2 (endoplasmic reticulum to nucleus signaling 2): involved in, IBA
- Pdia6 (protein disulfide isomerase family A, member 6): involved in, IMP PMID:24508390
- Ptpn1 (protein tyrosine phosphatase, non-receptor type 1): involved in, IEA; ISO
- Vapb (VAMP associated protein B and C): involved in, ISS; IEA; ISO
- Xbp1 (X-box binding protein 1): involved in, ISS; ISO

Genes annotated directly: involved in, ISO (4):
- Rtcb (RNA 2',3'-cyclic phosphate and 5'-OH ligase)
- Zbtb8os (zinc finger and BTB domain containing 8 opposite strand)
- Parp16 (poly (ADP-ribose) polymerase family, member 16)
- Hspa5 (heat shock protein family A (Hsp70) member 5)
